dilated cardiomyopathy 2D
Xenopus tropicalis, Alliance of Genome Resources disease annotations

A dilated cardiomyopathy that is characterized by neonatal onset of severe cardiomyopathy, with rapid progression to cardiac decompensation and death unless the patient undergoes heart transplantation and that has material basis in homozygous or compound heterozygous mutation in the RPL3L gene on chromosome 16p13.

Identifier: DOID:0081160
Synonyms: CMD2D
Parent terms: is a autosomal recessive disease; is a dilated cardiomyopathy
Evidence codes: IEA electronic annotation

Associated genes (1):
- rpl3l (ribosomal protein L3 like): implicated via orthology, IEA based on RPL3L (Hsa)
